Gene set: AMINOACYL-TRNA SYNTHETASE MULTIENZYME ASSEMBLY
Species: Homo sapiens
Database: Enrichr library CM4AI U2OS Protein Localization Assemblies
Set type: subunits of a protein complex or assembly
Resource: https://cm4ai.org/

Genes (9):
PPP6R2, PPP6R3, SDCBP, USP32, EPRS1, TARS3, QARS1, MARS1, LARS1
